Organism: Homo sapiens
Source: Enrichr library BioPlex 2017
Set type: proteins that physically interact with the named protein or belong to its complex
Resource: http://bioplex.hms.harvard.edu/

Genes (32):
- TBC1D2B (TBC1 domain family member 2B)
- MCM10 (minichromosome maintenance 10 replication initiation factor)
- KIF1B (kinesin family member 1B)
- ENDOD1 (endonuclease domain containing 1)
- CAVIN1 (caveolae associated protein 1)
- TOM1L1 (target of myb1 like 1 membrane trafficking protein)
- MIS18BP1 (MIS18 binding protein 1)
- MAP7D3 (MAP7 domain containing 3)
- OIP5 (Opa interacting protein 5)
- SNX3 (sorting nexin 3)
- REEP4 (receptor accessory protein 4)
- TULP3 (TUB like protein 3)
- CENPT (centromere protein T)
- SBDS (SBDS ribosome maturation factor)
- SUN2 (Sad1 and UNC84 domain containing 2)
- CEP95 (centrosomal protein 95)
- CAV1 (caveolin 1)
- ANKRD13C (ankyrin repeat domain 13C)
- NFRKB (nuclear factor related to kappaB binding protein)
- REEP2 (receptor accessory protein 2)
- UBB (ubiquitin B)
- GTSE1 (G2 and S-phase expressed 1)
- REEP1 (receptor accessory protein 1)
- RAI14 (retinoic acid induced 14)
- CFAP410 (cilia and flagella associated protein 410)
- AP1S2 (adaptor related protein complex 1 subunit sigma 2)
- YIPF3 (Yip1 domain family member 3)
- SHTN1 (shootin 1)
- MIS18A (MIS18 kinetochore protein A)
- TM2D3 (TM2 domain containing 3)
- MARK2 (microtubule affinity regulating kinase 2)
- SARM1 (sterile alpha and TIR motif containing 1)

Gene list: CAV3
